Organism: Mus musculus
Source: miEAA, miRTarBase mature

microRNAs (2):
mmu-miR-19b-3p, mmu-miR-301b-3p

microRNA set: Sik1
